Organism: Caenorhabditis elegans
Source: Alliance of Genome Resources disease annotations
Evidence codes: IEA electronic annotation

Associated genes (1):
- unc-71 (Disintegrin and metalloproteinase domain-containing protein unc-71): implicated via orthology, IEA based on ADAM22 (Hsa)

Disease: developmental and epileptic encephalopathy 61
A developmental and epileptic encephalopathy that has material basis in homozygous or compound heterozygous mutation in the ADAM22 gene on chromosome 7q21.
Identifier: DOID:0080434
Synonyms: ADAM22-RELATED CONDITION; DEE61; early infantile epileptic encephalopathy 61; EIEE61
Parent terms: is a early infantile epileptic encephalopathy; is a autosomal recessive disease; is a developmental and epileptic encephalopathy
